Organism: Homo sapiens
Source: Enrichr library Rummagene signatures
Set type: gene sets mined from supplementary tables of open-access papers
Resource: https://rummagene.com/

Labelled down (16):
APOE BEX4 CDH1 CDX1 CHCHD10 EEF1D FST GRSF1 KRT18 NR6A1 PHLDA2 PLP2 POLR1D POU5F1 POU5F1B RANGRF

Gene set: PMC8260230-elife-64819-supp4.xlsx-Early Late Vs Wymeersch 2019-Guillot Mouse NMP Early DEGs Down In E10 5 CNH
Study: PMC8260230
